Organism: Mus musculus
Source: miEAA, KEGG mature

microRNAs (20):
- mmu-miR-5135
- mmu-miR-10a-5p
- mmu-miR-743b-3p
- mmu-miR-653-5p
- mmu-miR-3473c
- mmu-miR-709
- mmu-miR-3089-5p
- mmu-miR-706
- mmu-miR-339-5p
- mmu-miR-1195
- mmu-miR-10b-5p
- mmu-miR-1199-5p
- mmu-miR-140-5p
- mmu-miR-494-3p
- mmu-miR-876-5p
- mmu-miR-298-5p
- mmu-miR-124-3p
- mmu-miR-511-3p
- mmu-miR-743a-3p
- mmu-miR-181a-5p

microRNA set: D-Amino acid metabolism
